microRNA set: SCN8A
Species: Homo sapiens
Database: miEAA, NPInter mature

microRNAs (5):
- hsa-miR-1224-3p
- hsa-miR-1234-3p
- hsa-miR-33a-3p
- hsa-miR-4293
- hsa-miR-545-3p
